Disease: autosomal recessive nonsyndromic deafness 25
Species: Xenopus tropicalis
Database: Alliance of Genome Resources disease annotations
Description: An autosomal recessive nonsyndromic deafness that is characterized by prelingual onset with moderate to profound, progressive hearing loss and has material basis in mutation in the GRXCR1 gene on chromosome 4p13.
Identifier: DOID:0110483
Synonyms: autosomal recessive deafness 25; AUTOSOMAL RECESSIVE NONSYNDROMIC HEARING LOSS 25; DFNB25
Parent terms: is a autosomal recessive nonsyndromic deafness
Evidence codes: IEA electronic annotation

Associated genes (1):
- grxcr1 (glutaredoxin, cysteine rich 1): implicated via orthology, IEA based on GRXCR1 (Hsa)
